# Calcium/calmodulin-dependent/calcium-dependent protein kinase

Organism: Homo sapiens
Source: Harmonizome dataset InterPro Predicted Protein Domain Annotations
Set type: protein domain
Association: protein-protein domain associations by sequence similarity to domain signatures
Measurement: association by computational motif search

Genes (23):
CAMK1, CAMK1D, CAMK1G, CAMK2A, CAMK2B, CAMK2D, CAMK2G, CAMKK1, CAMKK2, CAMKV, DCLK1, DCLK2, DCLK3, MYLK2, MYLK3, MYLK4, PHKG1, PHKG2, PNCK, PSKH1, PSKH2, STK11, STK33

Link: https://www.ebi.ac.uk/interpro/entry/IPR020636
